ZNF22 (zinc finger protein 22)
Homo sapiens, ChEA3 tissue library, skin

Content: genes co-expressed with the factor in samples of this tissue

Co-expressed genes (300):
SUMO1 SUMO2 SRP9 TMEM126B UBE2B RAMAC EIF4E MORF4L1 HMGN3 TSPYL1 MOB4 VBP1 HNRNPH1 RPL23 NDUFA5 ZFAND6 MAT2B CTD-2290C23.1 PPP6C TBL1XR1 CAPZA2 UBE2N IER3IP1 SPCS1 YTHDF2
TMX1 CISD2 TMBIM4 PPP1CB TRA2A LRIF1 HMGB1 DCPH1 NACA3P C1orf56 RFFL TRIT1 RAB1A NACA4P SSR1 TMEM14A GET1 CNTD1 PSMD5 SEPTIN7 PCNP CSNK1A1 UBE2V2 ZNF677 RPL12P38
RP1-278E11.3 GABARAPL2 WTAP ATP8B5P RMI1 OBI1 AC005251.3 SRP19 ANKRD46 TMEM209 RHNO1 C5orf15 PPIL3 CARNMT1 PANK1 SRSF3 FAM204A MEAF6 CEP57L1 NFYB PPP2R5E CNOT7 ZC2HC1A SSPN HSF2
ARF6 LYRM1 TMEM128 PEX11B RNF2 OARD1 RAB33B KCTD6 SPAG16 SHLD2P1 GNG10 ZNF599 TFAP2C C2orf69 HOXA3 COIL GPRASP3 H3-3B ETFBKMT COX16 NEIL2 STXBP3 TSPAN6 RWDD4 SELENOT
FDXACB1 ZFP14 TTC9C ATF1 TRAPPC6B EAF1 PCMT1 ZNF738 FAM74A4 RAB18 SMIM14 TBPL1 EIF2S3 CDC42SE2 DZANK1 MBIP MMD SRGAP2C TRAPPC2 BET1 CDC37L1 BRD3OS CALM2 LUZP2 DLD
MPIG6B ZBTB18 NPM1P37 CHRFAM7A PPP1R2 CH507-9B2.9 BORCS7 PUS7 CCDC117 RAB21 C6orf62 CFAP68 TSN ZNF280C ZNF660 FAM153A MRFAP1L1 ARLN FAM114A2 NAP1L2 CHMP5 TXNDC9 SEC22B ACYP1 STMP1
CAMLG FAM153B SCML2 LSM11 TSNAX PRDX3 GDI2 RNF212 CTD-2287O16.1 CCDC152 ARMC1 RP4-635E18.9 GLB1L3 ZKSCAN3 BLOC1S2 MYLK4 CA13 SNIP1 DPYSL2 ZNF345 EAPP SEH1L RAB2B TMEM41B AC006386.1
AC012005.1 PCMTD1 PREPL TOB1 MYB R3HDM2 ANKRD42 SRRM1 SKP1 EEF1AKMT2 GHITM WDSUB1 ZNF548 RUNDC3B TMED2 FAM161A CLDND1 RIOK2 ZNF681 GAL3ST4 IMMP1L RORB LBR AK7 GLCCI1
PGGT1B MRPL42 SAR1A AC002310.17 MED4 DGKB COX20 ART4 LSM14A BCL2L15 RWDD3 UBE2D1 TTC32 DUSP19 UBLCP1 PSMA2 H3-3A TCEAL8 NPY1R HDIP1 SRSF2 IKZF5 ENY2 RAB28 CCDC43
TMEM170A COMMD2 ZNF273 SMARCAD1 GABPB2 USP6 PPM1B BTF3L4 ZCCHC10 SENP1 LILRA2 GIPC2 PCDHB11 SDHAF3 CD300LG JKAMP THAP1 ARL6IP6 MTMR11 AEBP2 MAGT1 SLC35B3 MARCKS TMTC3 TSPAN13
NLRP12 C11orf71 GLDN TRPC1 NAMPTP1 THUMPD1 PARP11 HESX1 GRPEL2 MTRES1 RALA MOSPD2 OR51E2 AP3S1 RP11-9D8.1 NR5A2 KCNC2 ZFP37 SNAP23 PDS5B EIF3E THAP5 SYPL1 NT5C3A ZNF583
NADK2 STRC REST POLR2M CBR4 PRRC1 MOB1B WBP2NL SUB1 C1orf52 IMPACT ZMPSTE24 DIMT1 HEY2 PTCHD1 CRX FBXO3 PTMA SRP14 ZSCAN2 ZSWIM7 CCL15-CCL14 ACADL CCNI2 ZNF772
